Organism: Sus scrofa
Source: Gene Ontology annotations
Aspect: molecular function
Evidence codes: IBA biological aspect of ancestor; IDA direct assay; IEA electronic annotation

Genes annotated directly (1):
- BHMT: enables, IDA PMID:8798461; IEA; IBA

GO term: betaine-homocysteine S-methyltransferase activity
Catalysis of the reaction: L-homocysteine + glycine betaine = N,N-dimethylglycine + L-methionine.
Identifier: GO:0047150
Parent terms: is a S-methyltransferase activity
